Phenotype: Odontogenic keratocysts of the jaw
Species: Homo sapiens
Database: Human Phenotype Ontology gene annotations
Description: A benign uni- or multicystic, intraosseous tumor of odontogenic origin, with a characteristic lining of parakeratinized stratified squamous epithelium and potential for aggressive, infiltrative behavior.
Identifier: HP:0010603
Synonyms: Keratocystic odontogenic tumor; Keratocystic odontogenic tumour; Keratocysts of the jaw
Parent terms: is a Odontogenic neoplasm

Genes with this phenotype in their diseases (3):
- PTCH1 (patched 1): Monosomy 9q22.3 syndrome (ORPHA:77301, very frequent); Gorlin syndrome (ORPHA:377, frequent); basal cell nevus syndrome 1 (OMIM:109400)
- SUFU (SUFU negative regulator of hedgehog signaling): Gorlin syndrome (ORPHA:377, frequent)
- PTCH2 (patched 2): Gorlin syndrome (ORPHA:377, frequent)
